IKZF5 (IKAROS family zinc finger 5)
Homo sapiens, ChEA3 tissue library, osteoblast

Content: genes co-expressed with the factor in samples of this tissue

Co-expressed genes (300):
METTL14, PITPNB, PPP3CB, DLD, UBXN4, RAB14, PAPOLA, PPP2R5E, OCIAD1, ZNF721, SYPL1, FKTN, ABHD13, PTP4A1, MARCHF7, SEC24B, IPO8, GGNBP2, FBXO11, KCTD6, HNRNPH2, UBLCP1, GMCL1, SMC5, ABRAXAS2,
CD58, PPP4R3B, AP3M1, GORAB, SUCLA2, MED4, TRMT13, USP14, LANCL1, PAK2, LRRC37BP1, SACM1L, OTUD4, MMGT1, ZC3H7A, PAFAH1B1, MYSM1, VCPKMT, NR2C1, PRP4K, KRAS, CUL3, FOXJ2, ZBED5, DHX36,
PDIK1L, OGA, PPTC7, ABCD3, TMEM167B, UBTD2, CCDC82, ODR4, AGL, SNRNP48, PRKAA1, ZRANB2, SIRT1, BBS7, FAR1, ATF7, DESI2, GNPDA2, CD164, USP12, OTUD6B, WAC, UPRT, RAB18, AC005077.14,
AIDA, METTL4, ZNF146, CCNT2, RAB5A, RP11-724O16.1, CBLL1, RBAK, YTHDF3, CCDC47, DNM1L, CILK1, TMEM167A, UBE2D1, ZNF300, ZNF502, MBTPS2, MARCHF5, MOB1B, FAM91A1, RBM18, RWDD3, LSM14A, NIPBL, EXOG,
AMMECR1L, REEP5, PLAA, ZNF449, RBM26, ZMYND11, YWHAB, PJA2, RDX, YTHDF2, TAB2, GAS2, KMT5B, SCOC, UBE2K, TIGD7, RGPD3, TM9SF3, GLT8D1, HMGB3P20, C21orf140, INCA1, WASL, CTD-2623N2.3, RIMKLB,
PIGF, ATG4C, RPS6KB1, SEPTIN2, LATS1, ZHX1, CHAMP1, EMC2, TRAPPC6B, RNFT1, NHSL2, VAMP4, ANXA9, ADNP, RAD17, SOS1, RNF38, DPP8, TAB3, KIF3A, RFXAP, OR2C3, NCBP2, ADSS2, WIPF2,
CCDC39, VPS36, PIGK, RP3-468K18.6, GOLGA8A, ZDHHC17, LYSMD3, LIG4, CALD1, ZFP1, ZBTB21, C14orf39, CLIC4, ARL1, ZNF189, ZNF582, ZNF614, MORF4L1, AASDHPPT, ASB14, HNRNPDL, WASF2, RWDD4, PAXBP1, GLUD1P3,
IREB2, ZNF655, CR2, SEC63, LRRC39, CGGBP1, CREB3L2, MBIP, AKAP11, AKTIP, NKRF, ALG6, MARCHF6, RBM41, YTHDC2, OVGP1, ELOCP19, SON, IFNAR1, GPR107, VPS45, LRP5, SRSF11, KIAA0232, TIAL1,
HAPLN1, SLAIN2, RP11-366M4.11, CH507-9B2.9, RP11-521C10.1, ZNF45, BMPR2, RGPD6, SRSF10, OCLM, CTD-2010I16.1, FCF1P2, RP1-290F12.3, MFAP5, TMEM87A, TMX3, RBM44, NUB1, MEAF6, WDR26, TBC1D3P5, CPEB2, RP11-65B7.2, VAMP2, MTPN,
AC069282.6, PPM1A, ZNF420, SH3BGRL, BMI1, ZFP3, FYTTD1, USP48, SBDS, UBA5, TMEM254, MYO6, UBP1, CNOT6, ZNF597, MBLAC2, GLYAT, IGLV5-52, DPY19L4, TOP2B, U2SURP, ATP6AP2, LPGAT1, USPL1, ARFIP1,
PPP2CB, ZUP1, MYNN, ZFC3H1, TADA1, PRKD3, AC087350.1, PRKACB, MSL3, ZFP28, DYNC1I2, FAM8A1, TRMT1L, PPP2R2A, ATP11B, TOR1B, ZNF10, GPBP1, CCDC146, THAP12, RPRD2, PREPL, CRY1, ELMOD2, RP11-611L7.2,
MYLIP, MBOAT2, PPP6C, PJVK, EBAG9, SS18L1, AGFG1, MAPK1IP1L, CTC-493P15.2, AP5M1, VN1R83P, RC3H2, ZFR, PARVA, ACTR2, TSTD2, MAP9, NAPEPLD, RPS18P9, ZIC4, GNPAT, KIF1B, ETAA1, TMED5, ZNF569
